Organism: Mus musculus
Source: MSigDB 2026.2.Mm, Mammalian Phenotype Ontology

Members (15):
Cav1, Ehd2, Epg5, Kdm3a, Lclat1, Lnpep, Lpin1, Pck1, Pgrmc1, Pon3, Rab18, Reep1, Selenov, Sln, Zbtb22

Gene list: MP_ABNORMAL_WHITE_FAT_CELL_LIPID_DROPLET_SIZE
anomaly in the size of the single large lipid droplet or vacuole of white fat cells
Exact source: MP:0009120
